ventricular cardiac muscle cell action potential
Mus musculus, Gene Ontology annotations

An action potential that occurs in a ventricular cardiac muscle cell.

Identifier: GO:0086005
Parent terms: is a cardiac muscle cell action potential involved in contraction
Child terms with annotated genes: membrane repolarization during ventricular cardiac muscle cell action potential (11)
Aspect: biological process
Evidence codes: IBA biological aspect of ancestor; IEA electronic annotation; IMP mutant phenotype; ISO sequence orthology

Genes annotated directly (13):
- Ank2 (ankyrin 2, brain): involved in, ISO
- Cav3 (caveolin 3): involved in, ISO; IEA
- Gja5 (gap junction protein, alpha 5): acts upstream of or within, IMP PMID:9501070
- Kcne1 (potassium voltage-gated channel, Isk-related subfamily, member 1): involved in, IBA; IEA; ISO
- Kcne2 (potassium voltage-gated channel, Isk-related subfamily, gene 2): acts upstream of or within, IMP (occurs in regular ventricular cardiac myocyte) PMID:18603586 | involved in, IBA; ISO
- Kcne3 (potassium voltage-gated channel, Isk-related subfamily, gene 3): involved in, IBA
- Kcne4 (potassium voltage-gated channel, Isk-related subfamily, gene 4): involved in, IBA
- Kcne5 (potassium voltage-gated channel subfamily E regulatory subunit 5): involved in, IBA; IEA; ISO
- Kcnh2 (potassium voltage-gated channel, subfamily H (eag-related), member 2): involved in, ISO
- Nedd4l (neural precursor cell expressed, developmentally down-regulated gene 4-like): involved in, ISO
- Ryr2 (ryanodine receptor 2, cardiac): involved in, IMP PMID:17872467
- Scn3b (sodium channel, voltage-gated, type III, beta): acts upstream of or within, IMP (occurs in cardiac muscle cell; occurs in ventricle cardiac muscle) PMID:19351516 | involved in, IBA; IEA; ISO
- Snta1 (syntrophin, acidic 1): involved in, IBA; ISO

Genes annotated directly: involved in, IEA; ISO (4):
Kcnq1, Gpd1l, Scn5a, Pkp2

Further genes annotated to more specific terms (4):
- Scn2b (sodium channel, voltage-gated, type II, beta)
- Dlg1 (discs large MAGUK scaffold protein 1)
- Kcnd3 (potassium voltage-gated channel, Shal-related family, member 3)
- Kcnj8 (potassium inwardly-rectifying channel, subfamily J, member 8)
